# caveolae

Organism: Homo sapiens
Source: Harmonizome dataset GeneRIF Biological Term Annotations
Set type: biological term
Association: gene-biological term associations from literature-supported statements describing functions of genes
Measurement: association by literature curation

A membrane raft that forms small pit, depression, or invagination that communicates with the outside of a cell and extends inward, indenting the cytoplasm and the cell membrane. Examples include any of the minute pits or incuppings of the cell membrane formed during pinocytosis. Such caveolae may be pinched off to form free vesicles within the cytoplasm. (Gene Ontology, GO_0005901)

Genes (69):
ACVRL1, ADRA1A, ANGPT1, ATP5F1B, CAPN2, CASR, CAV1, CAV2, CAV3, CAVIN1, CAVIN2, CAVIN3, CCL2, CCR2, CD36, CD38, CD40, CD55, CDC42, CHRM3, CTSB, DCN, DLC1, DRD2, DRD3,
EDNRB, EGF, EGFR, EHD2, ESR1, F2R, FLNA, FLOT1, FLOT2, GCH1, GIPC1, HCN4, HIF1A, ICAM1, INSR, IRS1, ITGB1, ITSN1, KCNJ8, KDR, LDLR, MAPK1, MAPK3, MMP14, MUC5AC,
MUC5B, MYLIP, NOS3, NPC1, PACSIN2, PDGFRB, PLAUR, PLD2, PROM2, PTAFR, PTGS2, SCARB1, SLC3A1, SLC9A1, SPHK1, TGFB1, UTRN, VDAC1, VEGFA
